Organism: Mus musculus
Source: RegNetwork

Targets (7):
- Hdac1 (histone deacetylase 1)
- Ubc (ubiquitin C)
- Foxh1 (forkhead box H1)
- Edn1 (endothelin 1)
- Rpgrip1l (Rpgrip1-like)
- Wwp2 (WW domain containing E3 ubiquitin protein ligase 2)
- Tbx21 (T-box 21)

Regulator: Gsc (goosecoid homeobox)
